GO term: DNA double-strand break attachment to nuclear envelope
Species: Candida albicans SC5314
Database: Gene Ontology annotations
Description: A process in which the DNA double-strand breaks are attached to the inner surface of the nuclear envelope proximal to the spindle pole body, or iMTOCs.
Identifier: GO:1990683
Parent terms: is a chromosome attachment to the nuclear envelope
Aspect: biological process
Evidence codes: IBA biological aspect of ancestor

Genes annotated directly (1):
- ESC4 (Esc4p): involved in, IBA
